Organism: Homo sapiens
Source: Enrichr library Rummagene signatures
Set type: gene sets mined from supplementary tables of open-access papers
Resource: https://rummagene.com/

Labelled up (234):
ADAM8, ADAMTS9, ADAMTSL3, ADM2, AKAP12, AKAP5, ALOX15, AMN, ANO1, ARFGAP3, ARHGAP10, ASPH, ATG16L1, ATP12A, B3GNT6, BACE2, BCAT1, BCL2L15, BMAL2, BTK, CA2, CACNB4, CD274, CD44, CD69,
CDC37, CDC42EP2, CDC42EP5, CDH23, CDH26, CEACAM21, CEP72, CHDH, CISH, CLCA1, CLEC10A, CMYA5, COX6B2, CPA3, CPA4, CSTA, CTSC, CYTIP, DEFB1, DGKD, DGKI, DISP1, DNAJC1, DNAJC12, DOK1,
DPP4, DPYD, DPYSL3, DQX1, DSE, EIF4E3, ELOVL5, ELOVL7, ENDOD1, ENTPD6, EPHA4, EPS8L1, FADD, FAM110C, FAM50A, FBN2, FETUB, FGFBP1, FGL2, FOXA3, GALE, GALNT5, GALNT7, GAPT, GATA2,
GCNT2, GCNT3, GCNT4, GJB5, GNA15, GNE, GPR183, GSDMC, GSN, HAS3, HBEGF, HDAC9, HDC, HK2, HK3, HPCAL1, HRH1, HS3ST1, ICA1, IFIH1, IL33R, IL3RA, ILK, ISG15, ISG20,
ITLN1, ITLN2, KCNE3, KCNK6, KDELR3, KLF4, KLHL5, KRT23, LBH, LDHA, LOXL3, LRRC31, LRRC8D, LSP1, LYSMD3, MAP3K8, MDFI, MICA, MICB, MLKL, MS4A2, MTHFD2, MYO3A, NEK6, NFIL3,
NOD2, NOS2, NRXN3, NTRK2, NTS, OAS1, OASL, OSTC, P2RX4, P2RY6, PCSK6, PDE10A, PFKP, PHLDB2, PIP5K1A, PLAUR, PLEKHN1, PMM2, POSTN, PPM1K, PPP1R3D, PREB, PROCR, PSMD13, PTGS1,
PTHLH, PTPRB, PTPRH, PXDN, PYCR1, RAB12, RABAC1, RANGRF, RELT, RGS1, RGS10, RGS19, RGS7BP, RIGI, RIPK2, RNF19B, RTKN2, SACK1D, SAMSN1, SAT2, SCIN, SDC2, SDF2L1, SEC11C, SEC14L1,
SEC24D, SEMA7A, SERPINB10, SERPINB13, SERPINB2, SERPINB3, SERPINB4, SERPINB8, SERPINE2, SERTAD1, SH2D1B, SH2D3C, SHC2, SIGLEC10, SIGLEC11, SIGLEC16, SLC17A5, SLC18A2, SLC22A16, SLC39A8, SLC6A14, SLC7A1, SLC9A3, SNTG2, SPDEF,
ST3GAL4, ST6GAL1, STARD5, STXBP2, SULT1C2, SYCP2, TFF1, TFF3, THBS1, TIMP1, TMBIM1, TMEM71, TMPRSS2, TMSB4X, TPSAB1, TPSB2, TRIM47, TRPM6, TTPA, TXNDC5, UGCG, UPK1B, USE1, USP15, VAMP5,
VPS37B, VWF, WDR45, WSB2, XKR6, YRDC, ZFAND2A, ZMAT4, ZNF467

Gene set: PMC10191743-1317998.f1.docx-2-Up Genes N 237
Study: PMC10191743
